Set: GOCC_SPLICEOSOMAL_TRI_SNRNP_COMPLEX
Species: Mus musculus
Database: MSigDB 2026.2.Mm, GO cellular component
Description: spliceosomal tri-snRNP complex
Exact source: GO:0097526

Members (825):
Gm22675 Gm23318 Gm24491 Gm22229 Gm25784 Gm22087 Gm22392 Gm22335 Gm25312 Gm23412 Gm23350 Gm24002 Gm24131 Gm24817 Gm22645 Gm23203 Gm26189 Gm26064 Gm22951 Gm22476 Gm26011 Gm25147 Gm23302 Gm23038 Gm24464
Gm25623 Gm24400 Gm24674 Gm22308 Gm25875 Gm25629 Gm25881 Gm23629 Gm25482 Gm23754 Lsm4 Gm22597 Gm22236 Gm25930 Gm25964 Gm22287 Gm22749 Prpf8 Gm22621 Gm26253 Gm25235 Gm23503 Gm24536 Gm23421 Gm25080
Gm25337 Gm26127 Gm24256 Gm23013 Gm25335 Gm26420 Gm26091 Gm25217 Gm22827 Gm22491 Gm22345 Gm23041 Gm24502 Gm25834 Gm25578 Gm22746 Gm24316 Gm23958 Gm24668 Gm22069 Gm24499 Gm23817 Gm23059 Gm24676 Gm26139
Gm26325 Gm24415 Gm23538 Gm22965 Gm22021 Gm25867 Gm23461 Gm22114 Gm22446 Gm26022 Gm23535 Gm24839 Gm26204 Gm23516 Gm24459 Gm24569 Gm26207 Gm26454 Gm22720 Gm24878 Gm24765 Gm24887 Sart1 Gm26176 Gm23434
Snu13 Gm25598 Gm26485 Gm24836 Prpf4 Gm25814 Gm25781 Gm22543 Gm25626 Gm22251 Gm25270 Gm22523 Gm22140 Gm24867 Gm23035 Gm26065 Gm24457 Gm24128 Gm25995 Gm25968 Gm25412 Gm25798 Gm25457 Gm24538 Gm25354
Gm24234 Gm25380 Gm23355 Gm24552 Gm25982 Gm24311 Gm24399 Rbm42 Gm25596 Gm23057 Gm24492 Gm25332 Gm22708 Gm22717 Gm26187 Gm24437 Gm22783 Gm23975 Gm26402 Gm22212 Gm23452 Gm24596 Gm25552 Gm23080 Gm24535
Gm22578 Gm23858 Gm25321 Gm25716 Gm24185 Gm25521 Gm24848 Gm26446 Gm25126 Gm25179 Gm24468 Gm22887 Gm25698 Gm22880 Rnu5g Gm24701 Gm25135 Gm23113 Gm23186 Gm24296 Gm22165 Gm24317 Gm22503 Gm22321 Gm25014
Gm25768 Gm26468 Gm24635 Gm24204 Gm23422 Gm23102 Gm24267 Gm22060 Gm22557 Gm25622 Gm24263 Gm25186 Gm22127 Gm26501 Gm25739 Gm24521 Gm25364 Gm25269 Gm27449 Gm24921 Gm22686 Gm23926 Snrnp40 Gm24198 Gm23448
Gm23678 Gm23847 Gm24762 Gm25918 Gm25657 Gm25176 Gm25384 Gm25245 Snrpg Gm24268 Gm26378 Gm26359 Gm24892 Gm24319 Gm22148 Gm23056 Gm24162 Gm26138 Gm25879 Gm25600 Gm22500 Gm22378 Ddx23 Gm24870 Gm22005
Gm22221 Gm24126 Gm23940 Gm25039 Snrpf Gm23656 Gm22085 Gm23794 Gm24968 Gm23622 Gm25141 Gm23889 Gm25024 Gm22883 Gm23142 Gm22977 Gm23523 Eftud2 Gm24150 Gm26164 Gm26056 Gm25207 Gm23214 Gm22245 Gm26008
Gm25935 Gm22479 Gm24129 Gm23966 Gm22929 Gm23167 Gm24707 Gm24905 Gm25985 Lsm3 Gm23573 Gm24737 Gm24716 Gm24043 Gm23194 Gm23002 Gm26255 Gm24565 Gm24035 Gm24099 Gm22297 Gm26084 Gm23244 Gm24254 Gm26257
Gm22113 Gm24582 Gm24121 Gm26240 Gm24456 Gm25718 Gm23055 Gm23044 Gm24861 Gm23316 Gm25794 Gm25672 Gm22336 Gm24735 Gm23003 Gm26314 Snrpn Gm26111 Gm26002 Gm24142 Gm23269 Gm26500 Gm25401 Gm24947 Gm23248
Gm26054 Gm24661 Gm25811 Gm23390 Gm25390 Gm24614 Gm23331 Gm26072 Gm24356 Gm24141 Gm23337 Gm23730 Gm22540 Gm25652 Gm26181 Gm23815 Gm22818 Gm23096 Gm23349 Gm24378 Gm23341 Gm23210 Gm23103 Gm24168 Gm26228
Gm25681 Gm23143 Gm22107 Gm22654 Gm24182 Gm22265 Gm24465 Gm23792 Gm26226 Gm22886 Gm25801 Gm23463 Gm26425 Gm25137 Gm24678 Gm22969 Gm22259 Gm26439 Gm23205 Gm23614 Gm24207 Gm22044 Gm23229 Gm25524 Gm24490
Gm26017 Gm23445 Gm22960 Gm23093 Gm22502 Gm25684 Gm24449 Gm25512 Gm22805 Gm24655 Gm26055 Gm24382 Gm25362 Gm25806 Gm26254 Gm25143 Gm22576 Gm26101 Gm22418 Gm25142 Gm23901 Gm25257 Gm26435 Gm22306 Gm26371
Gm22542 Gm22458 Gm23941 Gm23241 Gm23506 Gm23691 Gm25326 Gm23124 Gm22019 Gm24669 Gm22305 Gm23793 Gm24630 Snrpe Gm22421 Snrnp200 Gm22995 Gm25579 Gm23144 Gm22829 Gm24285 Gm24042 Gm25525 Gm24202 Gm23731
Gm25020 Gm23287 Gm22628 Gm25696 Gm22215 Gm22116 Gm26076 Gm23483 Gm22294 Gm25549 Gm25558 Gm23058 Gm26206 Gm25924 Gm24003 Gm26279 Gm25323 Gm26245 Gm22753 Gm24410 Gm24508 Gm23104 Gm23856 Gm26107 Gm23942
Gm24646 Gm25599 Gm23169 Gm23032 Gm24435 Gm24537 Gm23733 Gm23459 Gm25644 Gm22685 Gm25628 Gm25810 Gm24259 Gm22448 Gm24797 Gm25253 Gm23095 Gm24871 Gm25284 Gm25937 Gm26143 Gm22608 Gm22593 Gm24805 Gm24651
Gm26375 Gm24697 Gm24164 Gm22062 Gm26063 Gm25313 Gm23848 Gm23947 Gm24481 Gm22950 Naa12 Gm23690 Gm24283 Gm23545 Gm25099 Gm25897 Gm25799 Gm25205 Gm22139 Gm24304 Gm25416 Gm22443 Gm23677 Gm23379 Gm23846
Gm26239 Gm22055 Gm23428 Gm26411 Gm22157 Gm23196 Gm24527 Gm23570 Gm23116 Gm22450 Gm23851 Gm23097 Gm22169 Gm23402 Gm26038 Gm24546 Prpf3 Gm23507 Gm25078 Gm24423 Gm22769 Gm25903 Gm22605 Gm26166 Gm23354
Gm22454 Gm26369 Gm24919 Gm22004 Gm24927 Gm22974 Gm25425 Gm25163 Gm24384 Gm26133 Gm22057 Gm24144 Gm24593 Gm23924 Gm25851 Gm22716 Gm25886 Gm25294 Gm24686 Gm25112 Gm26180 Gm25081 Gm26178 Gm22226 Gm26099
Gm24611 Gm25464 Gm24086 Gm25061 Gm23219 Gm23275 Gm22381 Gm25414 Gm22263 Gm22740 Gm26449 Gm26271 Gm25453 Gm25987 Gm26203 Gm26066 Gm23585 Gm25047 Gm25618 Gm25102 Gm24211 Gm25898 Lsm5 Gm23819 Gm23185
Prpf31 Gm26373 Snrpd2 Gm23378 Gm22078 Gm22845 Gm24695 Gm24754 Gm25873 Gm23627 Gm23148 Gm24430 Gm25895 Gm26131 Gm25268 Gm25045 Gm23932 Gm24340 Gm22129 Gm23515 Gm25054 Gm22364 Gm24265 Gm22549 Snrpd3
Gm25792 Gm23725 Gm24261 Gm23981 Gm24897 Gm23655 Gm22281 Gm26214 Gm23216 Gm24612 Gm23641 Gm26478 Gm23125 Gm25522 Gm24393 Ppih Gm23308 Gm23025 Gm22351 Gm26487 Gm23423 Gm24414 Gm22583 Gm24018 Gm23191
Gm24218 Gm22577 Gm24928 Gm22808 Gm24750 Gm22208 Gm22063 Gm25565 Gm23151 Gm25538 Gm26479 Prpf18 Usp39 Gm25819 Gm23369 Gm23242 Gm22090 Gm25132 Gm24448 Gm25633 Gm23138 Gm24704 Gm22061 Gm23264 Gm22474
Gm23140 Gm25815 Gm23298 Gm26441 Snrpd1 Gm24901 Gm26177 Gm26122 Gm23207 Gm22633 Gm24097 Gm25577 Gm24917 Gm25199 Gm22779 Gm23790 Gm26497 Gm25899 Gm25518 Gm22056 Gm22828 Gm25008 Gm23111 Gm22681 Gm24149
Snrpa Lsm8 Gm25797 Gm24592 Gm23258 Gm24863 Gm22885 Gm25327 Gm26071 Gm26125 Gm24116 Gm24796 Gm25328 Gm24875 Gm24522 Gm25740 Gm22286 Gm23117 Gm25023 Gm22106 Gm24381 Gm22333 Gm26159 Gm22550 Gm23977
Gm26327 Gm22575 Gm24708 Gm22572 Gm25279 Gm25006 Gm23610 Gm25563 Gm25258 Gm24667 Gm25793 Gm23431 Gm25705 Gm22089 Gm23814 Gm22638 Gm25619 Gm22307 Gm23970 Gm26104 Gm25322 Gm22935 Gm26128 Gm23520 Gm22699
Gm22997 Gm25609 Gm23864 Gm22296 Gm23648 Gm22663 Gm24925 Gm23453 Gm22444 Gm23312 Gm23955 Gm24292 Gm25289 Gm22301 Gm22359 Gm23326 Gm26430 Gm23293 Gm23625 Gm26049 Gm24965 Gm22618 Gm26062 Gm25516 Gm26328
Gm23410 Gm22279 Gm26335 Gm23645 Gm26061 Gm23429 Gm25755 Gm24851 Gm25104 Gm25160 Gm22264 Gm22452 Gm25473 Gm26331 Gm23579 Gm26424 Gm23721 Gm22956 Gm22122 Gm26227 Snrpb Gm25637 Gm22079 Gm22365 Gm25431
Gm25634 Gm22070 Gm23199 Gm24775 Gm23623 Gm24407 Gm25812 Gm22302 Gm25131 Gm24388 Gm25670 Gm24856 Gm23714 Gm24374 Gm22766 Gm22747 Gm22249 Gm26285 Txnl4b Gm22290 Gm22067 Gm26129 Gm24517 Gm24178 Lsm2
Gm26403 Gm22260 Gm25177 Gm22013 Gm22733 Gm22509 Gm25101 Gm23567 Gm23712 Lsm6 Gm24223 Gm22573 Gm24504 Gm25805 Gm25828 Gm26000 Zmat2 Gm24846 Gm22606 Gm25827 Gm25929 Gm23805 Gm26437 Gm24445 Gm22971
Lsm7 Gm25494 Gm23247 Gm23231 Gm24392 Gm23649 Gm22975 Gm22591 Gm23460 Gm22045 Gm25450 Gm24631 Gm22623 Gm22911 Gm23407 Gm23137 Gm24461 Gm23676 Gm22985 Gm23462 Snrnp27 Prpf6 Gm23042 Gm25204 Gm22764
